Disease: Early-Stage Breast Carcinoma
Species: Homo sapiens
Database: DisGeNET, all sources
UMLS: C2986665
Class: Neoplastic Process

Score 0.1 to 0.3 (2):
- ERBB2 (erb-b2 receptor tyrosine kinase 2)
- ESR1 (estrogen receptor 1)

Score below 0.1, mostly text-mined (140):
CYP19A1 KRT19 BRCA1 PIK3CA MUC1 CSF3 CYP2D6 IL6 PGR ABCB1 HOXB13 IL17RB BDNF BRCA2 CA9 CRP EEF1B2P2 PTGS2 SFRP1 TOP2A TP53 RASSF1 BHLHE22 JAG1 AGTR1
AKT1 ALDH1A1 APOE AR ATM BAG1 CCND1 BCL2 BCS1L CALCR CALR CAPG CD14 CD44 CDC25A CDK2 CDK4 CDKN1B COMT EGFR EPO ERCC1 ERCC2 EREG ESR2
ETFA EZH2 FASN FKBP4 GAS6 GJB2 NR3C1 GSTP1 HSPB1 HSPB2 IFNG IGF1 IGFBP3 ITGAL KRT18 LMNA MDM2 MMP1 MPO MT-CO2 NFKB1 NHS CNTN3 REG3A KLK10
PTEN PTHLH PYCR1 RPL29 S100A4 S100P CCL2 SEC14L1 SLC6A8 SLN FSCN1 SOX2 ST13 STAT3 TAP1 TAP2 THOP1 TK1 CCT3 VEGFA XRCC1 XRCC3 RWS NCOA3 PDLIM4
TNFSF11 TNFRSF10B TNFRSF10A HSPB3 ADAMTS1 YAP1 TACC3 ARFGEF1 POSTN HPSE WWP2 CHEK2 PHB2 TBC1D9 ANKRD12 ERAL1 FGF21 NUPR1 HTRA2 ANKRD11 CD274 FOXP3 HDAC8 HHIP RAPH1
COL18A1 ZNF469 ANIB1 IRX2 MIR140 MIR155 MIR195 MIR135B MIR375 MIR495 LINC00273 CCR2 CD24 MTCO2P12 LOC111589215
